Phenotype: normal mitochondrial protein level
Species: Schizosaccharomyces pombe
Database: PomBase single-locus phenotype annotations
Description: A cell phenotype observed in the vegetative growth phase of the life cycle in which the amount of protein measured in the mitochondria is normal (i.e. indistinguishable from wild type). Total protein or a specific protein may be measured.
Identifier: FYPO:0005974
Synonyms: normal mitochondrial protein level during vegetative growth
Parent terms: is a normal protein level during vegetative growth; is a normal level of substance in mitochondrion

Genes whose perturbation gives this phenotype (1):
- ppr10 (protein Ppr10): ppr10delta (deletion, Western blot assay) PMID:28334955
